Organism: Homo sapiens
Source: miEAA, NPInter mature

microRNAs (2):
hsa-miR-192-3p hsa-miR-215-5p

microRNA set: NONHSAG020514
